aspartate-tRNA ligase activity
Xenopus laevis, Gene Ontology annotations

Catalysis of the reaction: ATP + L-aspartate + tRNA(Asp) = AMP + diphosphate + L-aspartyl-tRNA(Asp).

Identifier: GO:0004815
Synonyms: aspartyl-tRNA synthetase activity
Parent terms: is a aminoacyl-tRNA ligase activity
Aspect: molecular function
Evidence codes: IEA electronic annotation

Genes annotated directly (2):
- dars1.L (aspartyl-tRNA synthetase 1 L homeolog): enables, IEA
- dars1.S (aspartyl-tRNA synthetase 1 S homeolog): enables, IEA
